Organism: Mus musculus
Source: Gene Ontology annotations
Aspect: biological process
Evidence codes: IEA electronic annotation; IGI genetic interaction; IMP mutant phenotype; ISO sequence orthology; ISS sequence or structural similarity

Genes annotated directly (6):
- Fnip1 (folliculin interacting protein 1): acts upstream of or within, IMP (occurs in spleen) PMID:22608497; IMP (occurs in bone marrow) PMID:22608497
- Irf2bp2 (interferon regulatory factor 2 binding protein 2): involved in, ISS; IEA; ISO
- Kit (Kit proto-oncogene receptor tyrosine kinase): involved in, IMP PMID:15067126
- Spi1 (Spi-1 proto-oncogene): involved in, IGI with Spib PMID:28062693; IEA
- Spib (Spi-B transcription factor (Spi-1/PU.1 related)): involved in, IGI with Spi1 PMID:28062693; IEA
- Syvn1 (synovial apoptosis inhibitor 1, synoviolin): involved in, IMP PMID:29907570

Further genes annotated to more specific terms (18):
Abl1 Atm Atp11c Cd24a Cfb Foxp1 Ighm Lrrc8a Mir17 Mir18 Mir19a Mir19b-1 Mir20a Mir92-1 Rag1 Rag2 Tnfsf13b Traf3ip2

GO term: immature B cell differentiation
The process in which a precursor cell type acquires the specialized features of an immature B cell.
Identifier: GO:0002327
Synonyms: immature B lymphocyte differentiation; immature B-cell differentiation; immature B-lymphocyte differentiation
Parent terms: is a B cell differentiation
Child terms with annotated genes: pre-B cell differentiation (15); transitional stage B cell differentiation (3)
